Organism: Mus musculus
Source: miEAA, GO Annotations indirect mature

microRNAs (2):
- mmu-miR-1199-5p
- mmu-miR-350-3p

microRNA set: sperm principal piece (GO:0097228)
